# GPR137C

Organism: Homo sapiens
Source: miEAA, miRTarBase mature

microRNAs (97):
hsa-miR-1-3p, hsa-miR-1206, hsa-miR-122b-3p, hsa-miR-1255a, hsa-miR-1255b-5p, hsa-miR-1265, hsa-miR-1272, hsa-miR-1276, hsa-miR-1283, hsa-miR-1287-5p, hsa-miR-130b-3p, hsa-miR-135b-3p, hsa-miR-181c-3p, hsa-miR-185-5p, hsa-miR-192-5p, hsa-miR-21-3p, hsa-miR-30c-1-3p, hsa-miR-30c-2-3p, hsa-miR-3120-3p, hsa-miR-3121-5p, hsa-miR-3130-3p, hsa-miR-3135b, hsa-miR-33a-5p, hsa-miR-3605-5p, hsa-miR-3614-3p,
hsa-miR-3616-5p, hsa-miR-3622b-5p, hsa-miR-3662, hsa-miR-3674, hsa-miR-3914, hsa-miR-3978, hsa-miR-4282, hsa-miR-4287, hsa-miR-4306, hsa-miR-4311, hsa-miR-4312, hsa-miR-4434, hsa-miR-4436a, hsa-miR-4445-3p, hsa-miR-4491, hsa-miR-450b-3p, hsa-miR-4516, hsa-miR-4531, hsa-miR-4644, hsa-miR-4657, hsa-miR-4685-3p, hsa-miR-4698, hsa-miR-4713-3p, hsa-miR-4714-3p, hsa-miR-4735-5p,
hsa-miR-4742-5p, hsa-miR-4744, hsa-miR-4764-5p, hsa-miR-4793-3p, hsa-miR-4802-3p, hsa-miR-483-3p, hsa-miR-490-5p, hsa-miR-5000-3p, hsa-miR-506-5p, hsa-miR-5088-3p, hsa-miR-5093, hsa-miR-5192, hsa-miR-539-5p, hsa-miR-544a, hsa-miR-545-3p, hsa-miR-548aj-5p, hsa-miR-548f-5p, hsa-miR-548g-5p, hsa-miR-548p, hsa-miR-548x-5p, hsa-miR-552-3p, hsa-miR-5586-3p, hsa-miR-5692a, hsa-miR-5703, hsa-miR-573,
hsa-miR-583, hsa-miR-638, hsa-miR-6512-5p, hsa-miR-6516-3p, hsa-miR-6731-5p, hsa-miR-6744-5p, hsa-miR-6788-5p, hsa-miR-6794-3p, hsa-miR-6809-5p, hsa-miR-6871-5p, hsa-miR-6878-5p, hsa-miR-7156-3p, hsa-miR-759, hsa-miR-764, hsa-miR-769-3p, hsa-miR-7844-5p, hsa-miR-7845-5p, hsa-miR-7847-3p, hsa-miR-8083, hsa-miR-8084, hsa-miR-8085, hsa-miR-93-5p
